# ubiquitin-like protein ligase binding

Organism: Canis lupus familiaris
Source: Gene Ontology annotations
Aspect: molecular function
Evidence codes: IBA biological aspect of ancestor; IEA electronic annotation

Binding to a ubiquitin-like protein ligase, such as ubiquitin-ligase.

Genes annotated directly (4):
- LOC491788 (small ubiquitin-related modifier 1-like): enables, IBA
- SUMO3 (small ubiquitin like modifier 3): enables, IBA
- DDRGK1 (DDRGK domain containing 1): enables, IBA; IEA
- SUMO1 (small ubiquitin like modifier 1): enables, IBA

Genes annotated directly: enables, IEA (15):
- USP13 (ubiquitin specific peptidase 13)
- STAM (signal transducing adaptor molecule)
- PTPRN (protein tyrosine phosphatase receptor type N)
- TRIP4 (thyroid hormone receptor interactor 4)
- CDK5RAP3 (CDK5 regulatory subunit associated protein 3)
- STAT2 (signal transducer and activator of transcription 2)
- CEBPB (CCAAT enhancer binding protein beta)
- ITCH (itchy E3 ubiquitin protein ligase)
- JUN (Jun proto-oncogene, AP-1 transcription factor subunit)
- DTX3L (deltex E3 ubiquitin ligase 3L)
- HGS (hepatocyte growth factor-regulated tyrosine kinase substrate)
- PRR7 (proline rich 7, synaptic)
- PARP9 (poly(ADP-ribose) polymerase family member 9)
- VCP (valosin containing protein)
- TLR3 (toll like receptor 3)

Further genes annotated to more specific terms (168):
A0A8I3N7J8, A0A8I3NGQ0, A0A8I3PKY7, A0A8I3PWU4, ABCB1, ACVR1B, AMBRA1, ANKRA2, APBB1, APC, ARRB2, ARRDC1, ATP6V0C, AUP1, AXIN1, AXIN2, BAG1, BAG5, BAG6, BCL10, BCL2, BRCA1, CACUL1, CACYBP, CALR,
CAMLG, CASC3, CASP10, CBS, CCDC50, CHEK2, CLU, CUL1, CUL2, CUL3, CUL4A, CUL4B, CUL5, CUL9, DAXX, DAZAP2, DBT, DET1, DNAJA1, DTX1, EGFR, ERBB3, ERLIN1, ERLIN2, FAF1,
FAF2, FANCL, FATE1, FBXO7, FBXW7, FHIT, FOXO1, FZD4, FZD5, FZD6, GABARAP, GGN, GLMN, GSK3B, HAPSTR1, HDAC6, HIF1A, HLTF, HM13, HSP90AA1, HSPA5, HSPA9, IKBKE, IKBKG, JAK1,
JKAMP, KCNH2, KCNQ1, KDM4A, LIMK1, LOC119868768, LOC119868778, LOC119877539, LRPPRC, LTBR, MAP1LC3C, MC4R, MFHAS1, MFN2, MYOD1, NAE1, NDUFS2, NEDD8, NFE2L2, NFKBIA, NGFR, NKD2, NLK, NPLOC4, OTUB1,
PA2G4, PACRG, PATZ1, PDLIM2, PER1, PER3, PIAS2, PIAS4, PINK1, PRDX6, PRKAR1A, PRKN, PSMD1, RAD18, RALA, RALB, RELA, RIPK1, RNF186, RNF20, RNF31, RNF40, RPL23, RRAGA, RTN4,
SCN5A, SHPRH, SKI, SLF1, SLF2, SMAD5, SMAD6, SMAD7, SMG5, SNCAIP, SNX9, SPOP, SPOPL, STUB1, STX8, SYT11, TANK, TCP1, TNFRSF1B, TPI1, TRAF2, TRAF4, TRAF5, TRIB2, TRIB3,
TRIM28, TRIM37, TSG101, TUBA1B, TXNIP, UBE2B, UBE2G1, UBE2J1, UBE2J2, UBE2K, UBE2T, UBE2W, UQCRC1, USP25, VCL, WRAP53, XRCC5, YOD1

Identifier: GO:0044389
Synonyms: E3 protein ligase binding; small conjugating protein ligase binding
Parent terms: is a enzyme binding
Child terms with annotated genes: ubiquitin protein ligase binding (171)
